NUP214
Homo sapiens, miEAA, NPInter mature

microRNAs (32):
- hsa-miR-103a-2-5p
- hsa-miR-1236-3p
- hsa-miR-134-5p
- hsa-miR-135b-5p
- hsa-miR-146a-3p
- hsa-miR-146b-5p
- hsa-miR-149-3p
- hsa-miR-15b-5p
- hsa-miR-16-1-3p
- hsa-miR-181a-2-3p
- hsa-miR-193b-3p
- hsa-miR-199a-3p
- hsa-miR-199b-3p
- hsa-miR-212-5p
- hsa-miR-3180-3p
- hsa-miR-3184-3p
- hsa-miR-320a-3p
- hsa-miR-320b
- hsa-miR-320c
- hsa-miR-320d
- hsa-miR-328-3p
- hsa-miR-330-3p
- hsa-miR-331-3p
- hsa-miR-338-3p
- hsa-miR-34c-5p
- hsa-miR-4252
- hsa-miR-452-3p
- hsa-miR-485-3p
- hsa-miR-486-3p
- hsa-miR-6504-3p
- hsa-miR-7153-5p
- hsa-miR-760
